Organism: Mus musculus
Source: Alliance of Genome Resources disease annotations
Evidence codes: IEA electronic annotation; TAS traceable author statement

Associated genes (1):
- Foxg1 (forkhead box G1): implicated, TAS (Foxg1<em1Skyl>) PMID:40404610 | implicated via orthology, IEA based on FOXG1 (Hsa)

Disease: congenital variant of Rett syndrome
A pervasive developmental disorder characterized by microcephaly, developmental delay, severe cognitive disabilities, early-onset dyskinesia and hyperkinetic movements, stereotypies, epilepsy, and cerebral malformation that has material basis in heterozygous mutation in the FOXG1 gene on chromosome 14q13, encoding forkhead box protein G1.
Identifier: DOID:0070657
Synonyms: atypical Rett syndrome; FOXG1 DISORDER; FOXG1-RELATED CONDITION; FOXG1-RELATED DISORDERS; FOXG1 syndrome; Rett syndrome, congenital variant
Parent terms: is a autosomal dominant disease; is a pervasive developmental disorder; is a Rett syndrome
